# Mixed phenotype acute leukemia with t(9;22)(q34.1;q11.2)

Organism: Homo sapiens
Source: Orphanet rare diseases and associated genes

Associated genes (2):
- FLT3 (fms related receptor tyrosine kinase 3): disease-causing somatic mutation(s), PMID:27069254 PMID:29072953 PMID:26276768
- KMT2A (lysine methyltransferase 2A): part of a fusion gene, PMID:27069254 PMID:29072953 PMID:26276768

Identifier: ORPHA:589534
Parent terms: is a Mixed phenotype acute leukemia
